Set: Hypomethylated Genes and gene expression
Species: Homo sapiens
Database: Enrichr library Enrichr Users Contributed Lists 2020
Set type: gene lists contributed by users
Resource: https://maayanlab.cloud/Enrichr

Genes (475):
ABI3BP, ABR, ABTB2, ACAD11, ACAD8, ACADS, ACHE, ACOT13, ACTG2, ADA, ADAM12, ADAMTS10, ADCK2, ADCYAP1R1, ADRB1, ADRM1, AHNAK2, AKIP1, AKT3, ALG8, AMFR, APOA1, ARL2, ARL5B, ARMC10,
ARPC3, ARVCF, ASPHD1, ASXL3, ATAD2, ATAD3A, ATAD3B, ATAD3C, ATAD5, ATP13A2, ATP6V1E1, B3GAT3, BBC3, BPIFB1, BRI3BP, BSPRY, C2CD4B, CA11, CABLES1, CACYBP, CALB2, CALR, CANT1, CAV2, CBLC,
CBR3, CBX6, CCDC117, CCDC28B, CCDC88C, CCM2, CCNB2, CCNO, CD3E, CDC20, CDC45, CDK2AP2, CDKN2A, CEBPB, CEBPD, CELA2A, CELA2B, CERCAM, CHCHD3, CIMAP1B, CITED2, CITED4, CKAP2, CLDND2, CLK4,
CLU, CMTM8, CNFN, COMMD5, COPS6, CORO7, CRLF3, CRYAB, CYB561, CYC1, CYP2F1, CYP2F2P, DAGLB, DAO, DAZAP1, DBN1, DDN, DENND5B, DERL3, DHRS13, DISC1, DMPK, DNAH14, DNAJA1, DNMT1,
DOCK6, DPYSL3, DSCC1, DTX4, DUSP15, DYNLL1, E2F1, EBF1, EEPD1, EID2B, EIF1B, EIF4G1, EIF5A, EIF5AL1, EMILIN1, EML4, EML6, ENDOD1, ENOPH1, ENTPD2, EPB41L4B, EPB41L5, EPHB2, EPN2, ERI1,
ESYT1, EXOSC4, EXT1, F3, FAM162A, FAM47E, FAM47E-STBD1, FANCD2, FARSB, FBXL8, FBXO32, FJX1, FOXN1, FOXQ1, FRAT2, FREM1, FUT8, FXYD1, GAA, GADD45B, GALNT12, GAPDH, GFPT1, GGH, GINS1,
GLTPD2, GMFG, GMIP, GMNN, GNAZ, GNB5, GPD2, GPI, GPT2, GRHL1, GRK6, GSPT1, GSR, HABP4, HDGF, HEXB, HEY1, HIF1A, HMOX1, HOXB8, HPD, HRAS, HRC, HSD17B1, HSF4,
HSPA12A, HSPA5, HSPB2, ICMT, ID1, IFIT2, IFT25, IL11RA, IL17RE, IL27RA, INSM1, IQGAP1, ITGAX, ITPR3, JAK2, JMY, JUN, JUNB, JUND, KCNH2, KCNK6, KCNQ1, KDELR3, KIAA0930, KIAA1755,
KIF22, KIF24, KIT, KLF16, KLF2, KLHL21, KLK13, LAP3, LCP1, LGI3, LGI4, LIMK2, LINGO1, LRRC43, LRRC45, LRRC46, LRRC8D, LSR, LTC4S, LYN, MAGOHB, MANBAL, MAP3K12, MAPK12, MAPK8IP3,
MARS2, MED10, MEF2D, MEIS2, MELK, MGLL, MICALL2, MMD, MORC3, MSANTD3, MTHFD2, MXI1, MXRA7, MYL6B, MYO6, MZT1, N4BP3, NANOS3, NCALD, NCF1, NCF1B, NCF1C, NDRG1, NDUFA2, NDUFB9,
NEBL, NENF, NETO2, NIPSNAP1, NMB, NME4, NOL10, NOMO1, NOMO2, NOMO3, NOS1AP, NOTCH2, NR1D2, NRN1, NRSN2, NUDT2, NUP155, NXPH4, OAZ3, OBSCN, PABPC1, PABPC3, PAFAH1B3, PAK1, PAN2,
PAPSS1, PCGF2, PCNA, PDE4A, PDLIM7, PDRG1, PGAM5, PHGDH, PHLDA3, PKMYT1, PLA2G12A, PLCG2, PLEC, PLIN1, PLOD1, PLXND1, PNMA1, PODXL2, POFUT1, POLR1D, POMP, PPP1CA, PRRG2, PSAT1, PSMA6,
PSMB4, PSMB5, PSMD3, PTBP3, PTP4A1, PTPN11, PTPN21, PTPRU, PUF60, PXN, PYGB, PYGO2, QSOX1, RAB10, RAB11FIP1, RAB11FIP5, RAB23, RAB3D, RAB3IL1, RAB8B, RACGAP1, RAD51C, RAD54L, RANBP1, RCAN1,
REEP6, RETN, RFXANK, RHOQ, RHOV, RHPN1, RNF212, RNPC3, RPL22L1, RPN2, RPTOR, RRM1, RRP1B, SACK1H, SAMD1, SAPCD2, SATB1, SCRN1, SEC14L1, SEC14L2, SEL1L3, SEMA4B, SERPINB6, SET, SETSIP,
SEZ6L2, SH2D3C, SH3BP1, SH3BP2, SHC3, SHCBP1, SHF, SIK2, SKA1, SLBP, SLC11A1, SLC23A2, SLC25A22, SLC25A39, SLC31A1, SLC35D4, SLC36A2, SLC38A6, SLC39A14, SLC48A1, SLC4A11, SLC7A1, SLC7A5, SLC9A3, SLC9B2,
SLCO2A1, SMC2, SNAI1, SNHG7, SNRNP25, SNRPB, SNRPD1, SNRPF, SORL1, SPC24, SPNS1, SPTAN1, SQLE, SRCIN1, SRGN, SRM, ST3GAL3, STAC3, STMN1, STX1A, STXBP1, SUMO2, SUN1, SYBU, SYCE1L,
SYNGR1, SYTL3, TACC3, TAGLN3, TANC2, TCF21, TCF3, TCF7L1, TGM1, THOC3, TIAM1, TIMCC, TIMELESS, TIMM23, TIMM23B, TMC4, TMED10, TMEM106B, TMEM147, TMEM158, TMEM38B, TMEM63B, TMEM86A, TMOD1, TMSB10,
TNFRSF12A, TP53RK, TPD52L1, TPI1, TPM1, TPMT, TRAIP, TRIB3, TRIM14, TRIM55, TRPC1, TRPM4, TSEN15, TSPAN5, TST, TTC36, TTLL12, TTR, TUBB2A, TXNDC12, TXNDC17, UBE2M, UBE2T, UCHL5, UNC13B,
UQCRFS1, UQCRFS1P1, USP14, USP2, VKORC1, VSIG8, WDR12, WDR19, WDR76, WNT10A, WWC1, XPC, XRCC1, XTBD1, YWHAB, ZBED4, ZCCHC10, ZFP36L2, ZNF185, ZNF219, ZNF511, ZNF707, ZNRF3, ZWINT, ZYX
